Organism: Dictyostelium discoideum
Source: Gene Ontology annotations
Aspect: molecular function
Evidence codes: IDA direct assay; IEA electronic annotation

Genes annotated directly (4):
- pde4: enables, IEA
- pdsA: enables, IDA PMID:6302095
- regA: enables, IDA PMID:9582277; IEA
- pde3: enables, IEA

Further genes annotated to more specific terms (3):
- pdeD (beta-lactamase domain-containing protein)
- pdeE (beta-lactamase domain-containing protein)
- pde7

GO term: 3',5'-cyclic-nucleotide phosphodiesterase activity
Catalysis of the reaction: a nucleoside 3',5'-cyclic phosphate + H2O = a nucleoside 5'-phosphate.
Identifier: GO:0004114
Synonyms: 3',5' cyclic-nucleotide phosphodiesterase activity
Parent terms: is a cyclic-nucleotide phosphodiesterase activity
Child terms with annotated genes: 3',5'-cyclic-AMP phosphodiesterase activity (6); 3',5'-cyclic-GMP phosphodiesterase activity (7)
